# BL2685 (ZBTB7A)

Organism: Homo sapiens
Source: Harmonizome dataset NURSA Protein Complexes
Set type: protein complex
Association: protein-protein complex associations by identification of protein in complex recovered using IP-MS
Measurement: protein complex by immuno-precipitation followed by mass spectrometry

Genes (144):
TUBB2A, H2AC7, LOC390998, RBM28, TUBB6, DDX21, RPS3, H1-10, RPL28, ALYREF, PATL1, TOP1, CLCF1, LMNA, HSD17B4, MTA2, STRBP, RPL11, SRPK1, RPL7, SCN2A, DIDO1, PCBP1, MRPL34, RPLP0,
HSPB1, MICAL2, ZBTB7A, RPL7A, RPL10A, EXOSC10, RPL4, RPL24, U2AF1, FLNA, WTAP, RPS8, WRNIP1, HP1BP3, RPS25, HNRNPR, DAB2, DCAF17, TUBB7P, ELOB, DKC1, H1-2, ARID4B, RPL10, RPS2,
HDAC1, HNRNPU, H2BC10, NOLC1, TOP1MT, RPS4X, E2F8, HSPA2, RAVER1, CCAR2, RPS4Y1, MKI67, RPL18, RPS3A, TUBA3E, TARDBP, DDX27, PLEC, BYSL, CCNK, RPS14, SLC46A3, RBMX, HSP90AA1, PTBP1,
RFC3, RIF1, HSP90AB1, EEF1A2, SMARCA5, RANGAP1, FKBP15, RPL27, SF3B2, RUVBL2, NOP56, RPS19, RPL22, RPL31, AFG2A, ACTG2, TOP2B, DCD, CBLL1, RPL8, MARS1, SRP14, RUVBL1, NAT10, DDX3Y,
PANK4, HSPA5, TRIM21, RPS18, RPL23A, HCFC1, VIM, TUBB, ELOC, TOP2A, CYB5R1, RPS12, FN1, SPANXN4, RPL13, PRPF19, RACGAP1, NUMA1, TUBA1C, ANAPC4, RBM15, HSPA6, GTF3C5, TUBB4B, ZC3H13,
ACTG1, SMC2, MATR3, HSPA8, SNRPD3, TAF6, CCT2, EPRS1, MDC1, H4C1, GAR1, EXOSC9, HSPA1L, HSPA1B, PUF60, SLTM, RPLP2, GATAD2B, DDX17
